Organism: Homo sapiens
Source: Harmonizome dataset DisGeNET Gene-Disease Associations
Set type: disease
Association: gene-disease associations curated from genetic association studies
Measurement: genetic association by data aggregation from genome-wide association and other genetic association studies

Genes (20):
- ABCC8 (ATP binding cassette subfamily C member 8)
- APPL1 (adaptor protein, phosphotyrosine interacting with PH domain and leucine zipper 1)
- BLK (BLK proto-oncogene, Src family tyrosine kinase)
- CDKN1C (cyclin dependent kinase inhibitor 1C)
- CEL (carboxyl ester lipase)
- EIF2AK3 (eukaryotic translation initiation factor 2 alpha kinase 3)
- GCK (glucokinase)
- HNF1A (HNF1 homeobox A)
- HNF4A (hepatocyte nuclear factor 4 alpha)
- INS (insulin)
- KCNJ11 (potassium inwardly rectifying channel subfamily J member 11)
- KLF11 (KLF transcription factor 11)
- LOC105371045
- NEUROD1 (neuronal differentiation 1)
- PAX4 (paired box 4)
- PDX1 (pancreatic and duodenal homeobox 1)
- PLAGL1 (PLAG1 like zinc finger 1)
- SLC2A2 (solute carrier family 2 member 2)
- ZACN (zinc activated ion channel)
- ZFP57 (ZFP57 zinc finger protein)

Gene list: Transient Neonatal Diabetes Mellitus
A neonatal diabetes mellitus characterized by hyperglycemia during the neonatal period that remits during infancy but recurs in later life in most patients. (Human Disease Ontology, DOID_0060334)
Link: https://www.disgenet.org/browser/0/1/0/C0342273
